# renal hypoplasia

Organism: Homo sapiens
Source: Rat Genome Database disease ontology annotations
Evidence codes: IAGP association of genotype and phenotype

A kidney disease that is characterized by abnormally small kidneys with normal morphology and reduced number of nephrons.

Genes annotated directly (32):
- ASXL3 (ASXL transcriptional regulator 3): IAGP from ClinVar PMID:25741868
- CEP120 (centrosomal protein 120): IAGP from ClinVar PMID:25741868
- CHD4 (chromodomain helicase DNA binding protein 4): IAGP from ClinVar PMID:25741868
- COL4A4 (collagen type IV alpha 4 chain): IAGP from ClinVar PMID:25741868
- COL4A5 (collagen type IV alpha 5 chain): IAGP from ClinVar PMID:12028435
- EYA1 (EYA transcriptional coactivator and phosphatase 1): IAGP from ClinVar PMID:28492532
- FAT1 (FAT atypical cadherin 1): IAGP from ClinVar PMID:25741868
- GBA1 (glucosylceramidase beta 1): IAGP from ClinVar PMID:10079102
- HAAO (3-hydroxyanthranilate 3,4-dioxygenase): IAGP from ClinVar PMID:25741868
- HNF1B (HNF1 homeobox B): IAGP from ClinVar PMID:12148114; IAGP from ClinVar PMID:19639018
- KAT6B (lysine acetyltransferase 6B): IAGP from ClinVar PMID:25741868
- KMO (kynurenine 3-monooxygenase): IAGP from ClinVar PMID:25741868
- KYNU (kynureninase): IAGP from ClinVar PMID:25741868
- LDLR (low density lipoprotein receptor): IAGP from ClinVar PMID:10978268
- LZTR1 (leucine zipper like post translational regulator 1): IAGP from ClinVar PMID:24362817
- MEFV (MEFV innate immunity regulator, pyrin): IAGP from ClinVar PMID:10090880
- PAX2 (paired box 2): IAGP from ClinVar PMID:25741868
- PIK3CA (phosphatidylinositol-4,5-bisphosphate 3-kinase catalytic subunit alpha): IAGP from ClinVar PMID:27631024
- PKD1 (polycystin 1, transient receptor potential channel interacting): IAGP from ClinVar PMID:25741868
- PKHD1 (PKHD1 ciliary IPT domain containing fibrocystin/polyductin): IAGP from ClinVar PMID:25741868
- PRMT7 (protein arginine methyltransferase 7): IAGP from ClinVar; IAGP from ClinVar PMID:25741868
- PTCH1 (patched 1): IAGP from ClinVar PMID:25637381
- PUS7 (pseudouridine synthase 7): IAGP from ClinVar PMID:25741868
- RET (ret proto-oncogene): IAGP PMID:18820179
- TAPT1 (transmembrane anterior posterior transformation 1): IAGP from ClinVar PMID:25741868
- TMCO1 (transmembrane and coiled-coil domains 1): IAGP from ClinVar PMID:20018682
- TMEM67 (transmembrane protein 67): IAGP from ClinVar PMID:20232449
- TRIO (trio Rho guanine nucleotide exchange factor): IAGP from ClinVar PMID:25741868
- TRIP12 (thyroid hormone receptor interactor 12): IAGP from ClinVar PMID:25741868
- UBE3B (ubiquitin protein ligase E3B): IAGP from ClinVar PMID:25741868
- UMOD (uromodulin): IAGP from ClinVar; IAGP from ClinVar PMID:25741868
- WBP11 (WW domain binding protein 11): IAGP from ClinVar PMID:25741868

Genes annotated directly: IAGP from ClinVar (5):
- CD46 (CD46 molecule)
- CLCN5 (Cl-/H+ antiporter 5)
- FOXD2 (forkhead box D2)
- NUF2 (NUF2 component of NDC80 kinetochore complex)
- REN (renin)

Further genes annotated to more specific terms (1):
- BCL2 (BCL2 apoptosis regulator)

Identifier: DOID:0080204
Parent terms: is a kidney disease; is a Renal and Mullerian Duct Hypoplasia
Child terms with annotated genes: oligomeganephronia (1)
